# proteasome binding

Organism: Candida albicans SC5314
Source: Gene Ontology annotations
Aspect: molecular function
Evidence codes: IBA biological aspect of ancestor; IEA electronic annotation

Binding to a proteasome, a large multisubunit protein complex that catalyzes protein degradation.

Genes annotated directly (1):
- APC1 (anaphase promoting complex subunit 1): enables, IEA

Genes annotated directly: enables, IBA (5):
UBP6, RAD23, CAALFM_C109840CA, RPN13, RPN11

Identifier: GO:0070628
Parent terms: is a protein-containing complex binding
